Transcription factor: ZNF791 (zinc finger protein 791)
Species: Homo sapiens
Database: ChEA3 tissue library, osteoblast
Content: genes co-expressed with the factor in samples of this tissue

Co-expressed genes (300):
ZNF844, USP8, AGO3, ZNF37A, ZNF268, FYB2, ZNF264, SPATA17, EFCAB6, F2RL3, ZNF426, RABGAP1L, HTRA4, PLEKHA3, ZNF568, ZNF611, MPV17L, ZNF765, PURA, ZNF766, ZNF470, KTN1, ZNF471, ACADSB, ESCO1,
FBXL20, RSPH3, OTUD7B, UEVLD, ZNF562, ZNF382, CLN5, ZNF585B, ZNF429, BRWD3, UBE2Q2P2, ZFP82, ZNF546, TMC2, ZNF571, ZNF527, ZBP1, APC, NBPF10, ZNF347, PDE12, NPAP1, INTU, FAM47E, ZNF814,
NAPG, TBC1D32, ABO, C4BPB, MBD5, LILRB4, CAPS2, CFAP69, SMAD2, ZSCAN30, RP11-749H20.3, ARIH1, FCRL5, HCAR1, ACSM2A, ODF2L, RP11-124L9.2, REL, CHP2, AGO1, ADH4, ZKSCAN3, CNGB1, HTN1, NCMAP,
IGFL4, USF3, ITK, TMPRSS4, CYP46A1, FBXO15, MYORG, CA5B, SGK3, FTO, IGSF6, SULT1C5P, RAB21, SCAI, ZNF431, ZNF26, GABPB2, ZDHHC15, LCLAT1, BLOC1S6, B4GALNT2, ZNF283, ZNF829, CTCFL, RPAP2,
ZNF280D, ZNF430, AKR1B15, ATXN3, SLC35A3, NEDD4, ZNF670-ZNF695, POTEC, TPH2, CTD-2311M21.2, SIGLEC8, ADGRG2, GRM6, CCDC30, DENND2C, ZNF383, RP11-455G16.1, GALR1, CCDC122, KIAA2012, MYLK3, FGF13, ETFBKMT, NBPF14, RORC,
PHC3, ERVW-1, EPC1, TAC4, SLC24A1, RGSL1, NLRC3, GTF2IRD2, MDM4, THUMPD1, ANKRD20A19P, ASB4, ATP9B, SLC28A2, PIK3C2G, EFCAB3, PDE6A, KCNV1, APOL4, VIRMA, ANKRD36BP2, ZNF19, ZNF567, IQCF3, PATE2,
ZBTB8A, FAM228B, ZNF70, ZNF8, CPN2, EYS, TCEANC, ALOX12P2, KCNE1, PCBD2, SLC22A25, TRPM3, ZNF674, PATE4, TOGARAM2, AC008072.1, SERPINA10, RDH16, GTF2IP7, FRRS1L, DIPK2B, AL023806.1, ZNF583, SLC60A2, ZNF506,
LDHAL6CP, NMNAT1, LECT2, UNC80, BAZ2B, CHRM5, DDHD1, RAB22A, ACSM2B, CSPG4P12, RP11-526A4.1, PRDM7, KLRD1, NOPCHAP1, ZNF780A, GADL1, SLFN12L, INSL6, ZNF891, EFCAB12, NBPF19, LRIG2, RP11-169L17.3, SLC6A20, ZFP14,
OLA1P3, LST1, ZNF626, CLPX, CYB5R4, NDUFB9P1, UTS2B, TOR1AIP2, CFAP221, FCRL3, STK33, ABHD18, ALG11, FAM186A, ANXA13, ZNF790, RP5-1063M23.3, SYNJ2BP, CTD-2554C21.2, MLANA, HLA-DQA1, HELB, ZNF480, RP11-32P22.1, ZNF445,
TEX9, ASPA, YBX1P7, ABRAXAS1, ADGRF1, GOLGB1, CFAP107, FRK, PPP1R2, NFX1, TRAPPC3L, KRABD5, OR7D2, ATP5MGL, FAM227A, RP11-1023L17.2, MGAT4C, ZNF585A, MRPS17P1, CCDC125, CFTR, ZNF675, RP11-823P9.3, KCNB1, HMGN1P12,
ADAM32, CCDC169, CCL16, SBF2, TMEM236, ZNF7, PEX13, AL596220.1, CD6, ZNF660, RGR, RP11-719K4.7, ZNF708, SFT2D2, PLIN5, ZNF483, SLC25A16, AGGF1, RBMS3, EPPIN, DNAJC19P6, ZBTB25, HYDIN, ARHGAP15, LRRC74B,
RP11-346C16.6, COX5BP3, GSTM3P2, STK31, PPP5D1P, ACOXL, FER1L5, ZNF774, DCDC1, DNAI4, QTMAN, OPHN1, RP11-646I6.3, RP1-76C18.1, DNM1P51, ZNF28, TNR, LY9, NUBPL, PTPN7, METTL8, C10orf53, ZEB2, NOX5, RP11-386I23.1
